Organism: Homo sapiens
Source: Harmonizome dataset DGIdb Drug Targets 2026
Set type: drug
Association: protein-drug associations by data aggregation and curation
Measurement: association by data aggregation

Genes (10):
AOC3, ADRA2A, SLC22A1, ADRA2C, ADRA2B, PRL, ADRA1D, CYP2D6, CYP2C9, CYP2C19

Gene list: CLONIDINE HYDROCHLORIDE
Link: https://dgidb.org/results?searchType=drug&searchTerms=CLONIDINE HYDROCHLORIDE
